Organism: Homo sapiens
Source: Enrichr library Rummagene kinases
Set type: gene sets mined from supplementary tables of open-access papers
Resource: https://rummagene.com/

Genes (21):
F10 GSK3B GFER FASLG F2 G6PC1 ESR1 GCG HMGCR CHURC1-FNTB FNTA FLT4 F7 FASN HCK HMGCS2 ESR2 GCK FNTB FLT1 ELANE

Gene list: PMC6754917-4202563.f1.docx-0-DYRK1A DYRK1A
Study: PMC6754917
